pex3
Homo sapiens, Harmonizome dataset GeneRIF Biological Term Annotations

peroxisomal biogenesis factor 3. The product of this gene is involved in peroxisome biosynthesis and integrity. It assembles membrane vesicles before the matrix proteins are translocated. Peroxins (PEXs) are proteins that are essential for the assembly of functional peroxisomes. The peroxisome biogenesis disorders (PBDs) are a group of genetically heterogeneous autosomal recessive, lethal diseases characterized by multiple defects in peroxisome function. The peroxisomal biogenesis disorders are a heterogeneous group with at least 14 complementation groups and with more than 1 phenotype being observed in cases falling into particular complementation groups. Although the clinical features of PBD patients vary, cells from all PBD patients exhibit a defect in the import of one or more classes of peroxisomal matrix proteins into the organelle. Defects in this gene are a cause Zellweger syndrome (ZWS). [provided by RefSeq, Oct 2008] (NCBI Entrez Gene Database, 8504)

Set type: biological term
Association: gene-biological term associations from literature-supported statements describing functions of genes
Measurement: association by literature curation

Genes (5):
- PEX16 (peroxisomal biogenesis factor 16)
- PEX19 (peroxisomal biogenesis factor 19)
- PEX3 (peroxisomal biogenesis factor 3)
- SEC16A (SEC16 homolog A, endoplasmic reticulum export factor)
- SEC16B (SEC16 homolog B, endoplasmic reticulum export factor)
